# protein C-terminal S-isoprenylcysteine carboxyl O-methyltransferase activity

Organism: Dictyostelium discoideum
Source: Gene Ontology annotations
Aspect: molecular function
Evidence codes: IBA biological aspect of ancestor; IDA direct assay; IEA electronic annotation; ISS sequence or structural similarity

Catalysis of the reaction: S-adenosyl-L-methionine + protein C-terminal S-farnesyl-L-cysteine = S-adenosyl-L-homocysteine + protein C-terminal S-farnesyl-L-cysteine methyl ester.

Genes annotated directly (2):
- icmA-1 (prenylcysteine methyltransferase): enables, IDA PMID:17699599; IEA; ISS; IBA
- icmA-2 (prenylcysteine methyltransferase): enables, IDA PMID:17699599; IEA; ISS; IBA

Identifier: GO:0004671
Synonyms: protein-S-isoprenylcysteine O-methyltransferase activity
Parent terms: is a protein C-terminal carboxyl O-methyltransferase activity; is a S-adenosylmethionine-dependent methyltransferase activity
